Organism: Homo sapiens
Source: Harmonizome dataset GO Biological Process Annotations 2023
Set type: biological process
Association: gene-biological process associations from curated gene annotations
Measurement: association by literature curation

Genes (16):
CDC42, CTNND2, DIP2A, DLG4, DOCK10, EPHB1, EPHB2, EPHB3, NOL3, PAK3, PTEN, SHANK1, SHANK3, WASL, WNT7A, ZNF365

Set: dendritic spine morphogenesis
The process in which the anatomical structures of a dendritic spine are generated and organized. A dendritic spine is a protrusion from a dendrite and a specialized subcellular compartment involved in synaptic transmission. (Gene Ontology, GO_0060997)
Link: http://amigo.geneontology.org/amigo/term/GO_0060997
